Disease: Pompe disease, late-onset
Species: Homo sapiens
Database: Rat Genome Database disease ontology annotations
Description: A late-onset glycogen storage disease II (GSD2L) caused by homozygous or compound heterozygous mutation in the GAA gene, which encodes acid alpha-1,4-glucosidase, also known as acid maltase, on chromosome 17q25.
Identifier: DOID:9009378
Synonyms: ACID ALPHA-GLUCOSIDASE DEFICIENCY, LATE-ONSET; ACID MALTASE DEFICIENCY, LATE-ONSET; AMD, LATE-ONSET; GAA DEFICIENCY, LATE-ONSET; GLYCOGEN STORAGE DISEASE DUE TO ACID MALTASE DEFICIENCY, LATE-ONSET; glycogen storage disease II, late-onset
Parent terms: is a glycogen storage disease II
Evidence codes: IAGP association of genotype and phenotype

Genes annotated directly (1):
- GAA (alpha glucosidase): IAGP from OMIM; IAGP from ClinVar PMID:10737124; IAGP from ClinVar PMID:11071489; 6 more
